regulation of cellular respiration
Rattus norvegicus, Gene Ontology annotations

Any process that modulates the frequency, rate or extent of cellular respiration, the enzymatic release of energy from organic compounds.

Identifier: GO:0043457
Parent terms: is a regulation of generation of precursor metabolites and energy
Regulates: regulates cellular respiration
Child terms with annotated genes: negative regulation of cellular respiration (13); positive regulation of cellular respiration (19); regulation of aerobic respiration (36)
Aspect: biological process
Evidence codes: IDA direct assay; IEA electronic annotation; ISO sequence orthology

Genes annotated directly (4):
- Pnpt1 (polyribonucleotide nucleotidyltransferase 1): involved in, IEA; ISO
- Prkaca (protein kinase cAMP-activated catalytic subunit alpha): involved in, IDA PMID:12562968
- Stard7 (StAR-related lipid transfer domain containing 7): involved in, IEA; ISO
- Prdm16 (PR/SET domain 16): involved in, ISO

Genes annotated directly: acts upstream of or within, ISO (4):
Cisd1, Pik3ca, Slc25a23, Trex1

Further genes annotated to more specific terms (47):
- Abcd1 (ATP binding cassette subfamily D member 1)
- Actn3 (actinin alpha 3)
- Ak4 (adenylate kinase 4)
- Akt1 (AKT serine/threonine kinase 1)
- Apoc3 (apolipoprotein C3)
- Arl2 (ARF like GTPase 2)
- Atp7a (ATPase copper transporting alpha)
- Cbfa2t3 (CBFA2/RUNX1 partner transcriptional co-repressor 3)
- Chchd4 (coiled-coil-helix-coiled-coil-helix domain containing 4)
- Coxfa4l2 (cytochrome c oxidase hypoxia associated subunit FA4L2)
- Cycs (cytochrome c, somatic)
- Dnajc15 (DnaJ heat shock protein family (Hsp40) member C15)
- Etfrf1 (electron transfer flavoprotein regulatory factor 1)
- Fmc1 (formation of mitochondrial complex V assembly factor 1)
- Ide (insulin degrading enzyme)
- Ifnar1 (interferon alpha and beta receptor subunit 1)
- Ifng (interferon gamma)
- Ifnlr1 (interferon, lambda receptor 1)
- Il10rb (interleukin 10 receptor subunit beta)
- Il4 (interleukin 4)
- Iscu (iron-sulfur cluster assembly enzyme)
- Macroh2a1 (macroH2A.1 histone)
- Mfn2 (mitofusin 2)
- Mir210 (microRNA 210)
- Mlxipl (MLX interacting protein-like)
- Myc (MYC proto-oncogene, bHLH transcription factor)
- Myog (myogenin)
- Nop53 (NOP53 ribosome biogenesis factor)
- Nupr1 (nuclear protein 1, transcriptional regulator)
- Oas1a (2'-5' oligoadenylate synthetase 1A)
- Opn3 (opsin 3)
- Park7 (Parkinsonism associated deglycase)
- Pde2a (phosphodiesterase 2A)
- Pink1 (PTEN induced kinase 1)
- Ppif (peptidylprolyl isomerase F)
- Rhoa (ras homolog family member A)
- Shmt2 (serine hydroxymethyltransferase 2)
- Sirt3 (sirtuin 3)
- Slc25a33 (solute carrier family 25 member 33)
- Slc35a4 (solute carrier family 35, member A4)
- Tefm (transcription elongation factor, mitochondrial)
- Tmem135 (transmembrane protein 135)
- Tnf (tumor necrosis factor)
- Trap1 (TNF receptor-associated protein 1)
- Trpv4 (transient receptor potential cation channel, subfamily V, member 4)
- Uqcc2 (ubiquinol-cytochrome c reductase complex assembly factor 2)
- Vcp (valosin-containing protein)
